# MAK (male germ cell associated kinase)

Organism: Homo sapiens
Source: KEA3, NetworKIN library
Content: substrates predicted by NetworKIN

Predicted substrates (10):
VIM, MAK16, KRT16, DES, EVPL, RPL3, PPARGC1B, FARP2, PAK1IP1, ETFA
